TG(16:0/16:0/18:1(11Z))[iso3]
Homo sapiens, Harmonizome dataset HMDB Metabolites of Enzymes

Link: http://www.hmdb.ca/metabolites/HMDB10416
Set type: metabolite
Association: protein-metabolite associations by manual literature curation
Measurement: association by literature curation

Genes (26):
PNPLA2, LPL, PLIN4, PNLIPRP1, PNPLA3, CES1, MTTP, PNLIPRP2, PNLIP, LIPF, LIPC, MOGAT2, PNPLA4, DGAT1, P4HB, MOGAT3, LIPG, MOGAT1, MGLL, DGAT2, APOC2, PLB1, CEL, PNLIPRP3, LIPE,
GPAT3
